# Osteopenia/osteoporosis

Organism: Homo sapiens
Source: DisGeNET, all sources
Class: Disease or Syndrome

Score below 0.1, mostly text-mined (16):
- TNFRSF11B (TNF receptor superfamily member 11b)
- TGFB1 (transforming growth factor beta 1)
- DHCR7 (7-dehydrocholesterol reductase)
- GPT (glutamic--pyruvic transaminase)
- IL1B (interleukin 1 beta)
- LRP5 (LDL receptor related protein 5)
- MTHFR (methylenetetrahydrofolate reductase)
- SHBG (sex hormone binding globulin)
- TNF (tumor necrosis factor)
- TTN (titin)
- VDR (vitamin D receptor)
- TNFSF11 (TNF superfamily member 11)
- ADIPOQ (adiponectin, C1Q and collagen domain containing)
- ATP6V1H (ATPase H+ transporting V1 subunit H)
- NADSYN1 (NAD synthetase 1)
- COPD (Pulmonary disease, chronic obstructive, severe early-onset)

UMLS: C0262586
